# inferior hyohyoid

Organism: Danio rerio
Source: ZFIN single-gene phenotypes, by affected structure or process
Aspect: zebrafish anatomy

Hyoid muscle that originates at the anterior ceratohyals and inserts into the mesial aponeurosis, meeting its contralateral counterpart.  The inferior hyohyoid is responsible for adduction of the hyoid arch.

Genes whose perturbation gives this phenotype (1):
- myo18b (myosin XVIIIB): (spatial pattern) myo18b<to27c/to27c> (AB) ZDB-PUB-161124-8

Identifier: ZFA:0000522
Synonyms: inferior hyohyoids
Parent terms: is a hyoid muscle; part of hyohyoideus
